Kinase: MAP3K15 (mitogen-activated protein kinase kinase kinase 15)
Species: Homo sapiens
Database: KEA3, mentha library
Content: binding partners from mentha

Interacting proteins (7):
CDC37, HSP90AA1, HSP90AB1, PRKAB2, RAB10, SYCE3, TNFSF13B
